# Monocyte, Plasma

Organism: Homo sapiens
Source: CellMarker 2.0
Tissue: Plasma
Condition: normal

Marker genes (2):
- CD14 (CD14 molecule): experiment (PMID 24511371, 32446964)
- ITGAX (integrin subunit alpha X): experiment (PMID 32446964)

Cell Ontology: CL:0000576
Papers: A flow cytometric method for characterization of circulating cell-derived microparticles in plasma. Journal of extracellular vesicles 2014 (PMID 24511371) | Autoantibody-positive healthy individuals with lower lupus risk display a unique immune endotype. The Journal of allergy and clinical immunology 2020 (PMID 32446964)
